# Abnormal Pituitary Secretion MP:0001746

Organism: Mus musculus
Source: Enrichr library MGI Mammalian Phenotype Level 4 2024
Set type: genes associated with a phenotype
Resource: http://www.informatics.jax.org/

Genes (10):
- Arnt2 (aryl hydrocarbon receptor nuclear translocator 2)
- Egr1 (early growth response 1)
- Gal (galanin and GMAP prepropeptide)
- Gk (glycerol kinase)
- Gsx1 (GS homeobox 1)
- Kalrn (kalirin, RhoGEF kinase)
- Otx1 (orthodenticle homeobox 1)
- Prl (prolactin)
- Rasgrf1 (RAS protein-specific guanine nucleotide-releasing factor 1)
- Slc6a3 (solute carrier family 6 (neurotransmitter transporter, dopamine), member 3)
